Organism: Homo sapiens
Source: MSigDB 2026.2.Hs, GO biological process

Members (44):
- ABL1 (ABL proto-oncogene 1, non-receptor tyrosine kinase)
- ABL2 (ABL proto-oncogene 2, non-receptor tyrosine kinase)
- ADAM10 (ADAM metallopeptidase domain 10)
- ADAM17 (ADAM metallopeptidase domain 17)
- ADAM8 (ADAM metallopeptidase domain 8)
- AIF1 (allograft inflammatory factor 1)
- AIRE (autoimmune regulator)
- APOD (apolipoprotein D)
- APP (amyloid beta precursor protein)
- ASCL2 (achaete-scute family bHLH transcription factor 2)
- CCL20 (C-C motif chemokine ligand 20)
- CCL21 (C-C motif chemokine ligand 21)
- CCL5 (C-C motif chemokine ligand 5)
- CCR2 (C-C motif chemokine receptor 2)
- CCR6 (C-C motif chemokine receptor 6)
- CD200 (CD200 molecule)
- CD200R1 (CD200 receptor 1)
- CD69 (CD69 molecule)
- CXCL10 (C-X-C motif chemokine ligand 10)
- CXCL12 (C-X-C motif chemokine ligand 12)
- CXCL13 (C-X-C motif chemokine ligand 13)
- DOCK8 (dedicator of cytokinesis 8)
- FADD (Fas associated via death domain)
- GPR15LG (G protein-coupled receptor 15 ligand)
- IL27RA (interleukin 27 receptor subunit alpha)
- ITGA4 (integrin subunit alpha 4)
- ITGB3 (integrin subunit beta 3)
- LGALS9 (galectin 9)
- LRCH1 (leucine rich repeats and calponin homology domain containing 1)
- OXSR1 (oxidative stress responsive kinase 1)
- P4HB (prolyl 4-hydroxylase subunit beta)
- PYCARD (PYD and CARD domain containing)
- RHOA (ras homolog family member A)
- RIPK3 (receptor interacting serine/threonine kinase 3)
- RIPOR2 (RHO family interacting cell polarization regulator 2)
- S100A7 (S100 calcium binding protein A7)
- SPN (sialophorin)
- SPNS2 (SPNS lysolipid transporter 2, sphingosine-1-phosphate)
- STK39 (serine/threonine kinase 39)
- TMEM102 (transmembrane protein 102)
- TNFRSF14 (TNF receptor superfamily member 14)
- WNK1 (WNK lysine deficient protein kinase 1)
- WNT5A (Wnt family member 5A)
- XCL1 (X-C motif chemokine ligand 1)

Set: GOBP_REGULATION_OF_T_CELL_MIGRATION
regulation of T cell migration
Exact source: GO:2000404
